Organism: Homo sapiens
Source: DisGeNET, all sources
Class: Finding

Score 0.1 to 0.3 (22):
- CDH11 (cadherin 11)
- FGD1 (FYVE, RhoGEF and PH domain containing 1)
- MAF (MAF bZIP transcription factor)
- PTPN11 (protein tyrosine phosphatase non-receptor type 11)
- DPF2 (double PHD fingers 2)
- SMARCA2 (SWI/SNF related BAF chromatin remodeling complex subunit ATPase 2)
- SMARCB1 (SWI/SNF related BAF chromatin remodeling complex subunit B1)
- PIGL (phosphatidylinositol glycan anchor biosynthesis class L)
- PGAP2 (post-GPI attachment to proteins 2)
- KCNK9 (potassium two pore domain channel subfamily K member 9)
- TMCO1 (transmembrane and coiled-coil domains 1)
- PIGV (phosphatidylinositol glycan anchor biosynthesis class V)
- ERMARD (ER membrane associated RNA degradation)
- SNX14 (sorting nexin 14)
- WDR35 (WD repeat domain 35)
- ALX4 (ALX homeobox 4)
- COLEC11 (collectin subfamily member 11)
- TBL1XR1 (TBL1X/Y related 1)
- PIGO (phosphatidylinositol glycan anchor biosynthesis class O)
- PIGY (phosphatidylinositol glycan anchor biosynthesis class Y)
- PGAP3 (post-GPI attachment to proteins phospholipase 3)
- PIGW (phosphatidylinositol glycan anchor biosynthesis class W)

Disease: Broad philtrum
UMLS: C1854111
